# regulation of cellular respiration

Organism: Bos taurus
Source: Gene Ontology annotations
Aspect: biological process
Evidence codes: IEA electronic annotation

Any process that modulates the frequency, rate or extent of cellular respiration, the enzymatic release of energy from organic compounds.

Genes annotated directly (2):
- STARD7 (StAR related lipid transfer domain containing 7): involved in, IEA
- PNPT1 (polyribonucleotide nucleotidyltransferase 1): involved in, IEA

Further genes annotated to more specific terms (24):
ACTN3, AK4, ARL2, COX7A2L, COXFA4L2, ETFRF1, IDE, IFNAR1, IFNLR1, IL10RB, MACROH2A1, MLXIPL, NOP53, PARK7, PPIF, PRELID1, RHOA, SHMT2, SIRT3, SLC25A33, TEFM, TRAP1, UQCC2, VCP

Identifier: GO:0043457
Parent terms: is a regulation of generation of precursor metabolites and energy
Regulates: regulates cellular respiration
Child terms with annotated genes: negative regulation of cellular respiration (7); positive regulation of cellular respiration (7); regulation of aerobic respiration (19)
